arterial tortuosity syndrome
Mus musculus, Alliance of Genome Resources disease annotations

A connective tissue disease that is characterized by elongation and generalized tortuosity of the major arteries including the aorta.

Identifier: DOID:0050645
Synonyms: arterial tortuosity; ATS; SLC2A10-RELATED CONDITION
Parent terms: is a syndrome; is a connective tissue disease; is a Vascular Malformations; is a Joint Instability; is a Genetic Skin Diseases
Evidence codes: IEA electronic annotation; TAS traceable author statement

Associated genes (3):
- Mus81 (MUS81 structure-specific endonuclease subunit): implicated, TAS (Mus81<tm1Esse>) PMID:17293478
- Slc2a10 (solute carrier family 2 (facilitated glucose transporter), member 10): implicated via orthology, IEA based on SLC2A10 (Hsa)
- Efemp2 (epidermal growth factor-containing fibulin-like extracellular matrix protein 2): implicated via orthology, IEA based on EFEMP2 (Hsa)

Shown not to apply (1):
- Slc2a10 : not implicated, TAS (Slc2a10<S150F>) PMID:18693279; TAS (Slc2a10<G128E>) PMID:18693279
